GO term: methanethiol oxidase activity
Species: Danio rerio
Database: Gene Ontology annotations
Description: Catalysis of the reaction: methanethiol + O2 + H2O = hydrogen sulfide + formaldehyde + H2O2 + H+.
Identifier: GO:0018549
Parent terms: is a oxidoreductase activity, acting on a sulfur group of donors, oxygen as acceptor
Aspect: molecular function
Evidence codes: IEA electronic annotation; ISS sequence or structural similarity

Genes annotated directly (1):
- selenbp1 (selenium binding protein 1): enables, IEA; ISS
